GO term: clathrin coat disassembly
Species: Schizosaccharomyces pombe
Database: Gene Ontology annotations
Description: The disaggregation of a clathrin coat into its constituent components; results in stripping or removing the clathrin coat from clathrin-coated vesicles (CCV) before fusing with their targets. CVVs transport cargo from plasma membrane and trans-Golgi to the endosomal system.
Identifier: GO:0072318
Synonyms: clathrin-coat disassembly; clathrin-coat uncoating; clathrin-coated vesicle uncoating
Parent terms: is a vesicle uncoating; part of clathrin-dependent endocytosis
Aspect: biological process
Evidence codes: IBA biological aspect of ancestor

Genes annotated directly (1):
- ucp7 (UBA/TPR/DNAJ domain protein Ucp7): involved in, IBA
